GO term: tropism
Species: Arabidopsis thaliana
Database: Gene Ontology annotations
Description: The movement of an organism, or part of an organism, in response to an external source of stimulus, usually toward or away from it.
Identifier: GO:0009606
Parent terms: is a response to external stimulus
Child terms with annotated genes: gravitropism (100); phototropism (28); thigmotropism (5); hydrotropism (14); halotropism (1)
Aspect: biological process
Evidence codes: IMP mutant phenotype

Genes annotated directly (1):
- PIN3 (Auxin efflux carrier family protein): acts upstream of or within, IMP PMID:11845211

Further genes annotated to more specific terms (137):
- 5PTASE13 (Endonuclease/exonuclease/phosphatase family protein)
- ABCB19 (ATP binding cassette subfamily B19)
- ABCB4 (ATP binding cassette subfamily B4)
- ABP1 (endoplasmic reticulum auxin binding protein 1)
- ANNAT1 (annexin 1)
- ANNAT2 (annexin 2)
- ARG1 (Chaperone DnaJ-domain superfamily protein)
- AT1G16510 (SAUR-like auxin-responsive protein family)
- AT1G17400 (uncharacterized protein)
- AT1G18810 (phytochrome kinase substrate-like protein)
- AT1G19115 (uncharacterized protein)
- AT1G21050 (MIZU-KUSSEI-like protein (Protein of unknown function, DUF617))
- AT1G42430 (inactive purple acid phosphatase-like protein)
- AT1G50890 (ARM repeat superfamily protein)
- AT1G53380 (hypothetical protein (DUF641))
- AT1G67900 (Phototropic-responsive NPH3 family protein)
- AT1G72490 (uncharacterized protein)
- AT1G76610 (MIZU-KUSSEI-like protein (Protein of unknown function, DUF617))
- AT2G16005 (MD-2-related lipid recognition domain-containing protein)
- AT2G17990 (polyamine-modulated factor 1-binding protein)
- AT2G21990 (MIZU-KUSSEI-like protein (Protein of unknown function, DUF617))
- AT2G22460 (MIZU-KUSSEI-like protein (Protein of unknown function, DUF617))
- AT2G30380 (MYB family transcription factor)
- AT2G32130 (intracellular protein transporter, putative (DUF641))
- AT2G36810 (ARM repeat superfamily protein)
- AT2G37880 (MIZU-KUSSEI-like protein (Protein of unknown function, DUF617))
- AT2G44830 (Protein kinase superfamily protein)
- AT2G45260 (myosin-4 protein (DUF641))
- AT3G14870 (hypothetical protein (DUF641))
- AT3G25640 (MIZU-KUSSEI-like protein (Protein of unknown function, DUF617))
- AT3G26490 (Phototropic-responsive NPH3 family protein)
- AT3G27025 (uncharacterized protein)
- AT3G44610 (Protein kinase superfamily protein)
- AT3G48550 (SHOOT GRAVITROPISM-like protein)
- AT3G60680 (DUF641 family protein (DUF641))
- AT4G32460 (choice-of-anchor C domain protein, putative (Protein of unknown function, DUF642))
- AT4G33320 (myosin-4 protein (DUF641))
- AT4G34080 (myosin-4 protein (DUF641))
- AT4G35987 (S-adenosyl-L-methionine-dependent methyltransferases superfamily protein)
- AT4G36100 (Sec1/munc18-like (SM) proteins superfamily)
- AT4G39610 (MIZU-KUSSEI-like protein (Protein of unknown function, DUF617))
- AT5G03640 (Protein kinase superfamily protein)
- AT5G06990 (MIZU-KUSSEI-like protein (Protein of unknown function, DUF617))
- AT5G14090 (regulator of nonsense transcript protein)
- AT5G15725 (uncharacterized protein)
- AT5G23100 (MIZU-KUSSEI-like protein (Protein of unknown function, DUF617))
- AT5G42680 (MIZU-KUSSEI-like protein (Protein of unknown function, DUF617))
- AT5G47800 (Phototropic-responsive NPH3 family protein)
- AT5G49665 (Zinc finger (C3HC4-type RING finger) family protein)
- AT5G65340 (MIZU-KUSSEI-like protein (Protein of unknown function, DUF617))
- AT5G66815 (uncharacterized protein)
- ATPK7 (Protein kinase superfamily protein)
- AUX1 (Transmembrane amino acid transporter family protein)
- CPI1 (cyclopropyl isomerase)
- CRY1 (cryptochrome 1)
- CRY2 (cryptochrome 2)
- CYP705A22 (cytochrome P450, family 705, subfamily A, polypeptide 22)
- CYP705A5 (cytochrome P450, family 705, subfamily A, polypeptide 5)
- D6PK (D6 protein kinase)
- D6PKL1 (D6 protein kinase like 1)
- D6PKL2 (D6 protein kinase like 2)
- EB1a (microtubule end binding protein EB1A)
- EB1B (end binding protein 1B)
- EB1C (end binding protein 1C)
- EGY1 (Peptidase M50 family protein)
- EHB1 (Calcium-dependent lipid-binding (CaLB domain) family protein)
- EIR1 (Auxin efflux carrier family protein)
- ENP (Phototropic-responsive NPH3 family protein)
- EXO70A3 (exocyst subunit exo70 family protein A3)
- GIL1 (glucose-6-phosphate isomerase, putative (DUF641))
- GLP9 (germin-like protein 9)
- GLR3.3 (glutamate receptor 3.3)
- GN (sec7 domain-containing protein)
- GRV2 (DNAJ heat shock N-terminal domain-containing protein)
- HY5 (Basic-leucine zipper (bZIP) transcription factor family protein)
- IAA20 (indole-3-acetic acid inducible 20)
- IAA30 (indole-3-acetic acid inducible 30)
- IAA31 (indole-3-acetic acid inducible 31)
- IAA7 (indole-3-acetic acid 7)
- IDD14 (indeterminate(ID)-domain 14)
- IDD16 (indeterminate(ID)-domain 16)
- MEE3 (Homeodomain-like superfamily protein)
- MIZ1 (MIZU-KUSSEI-like protein (Protein of unknown function, DUF617))
- NPH3 (Phototropic-responsive NPH3 family protein)
- NPH4 (Transcriptional factor B3 family protein / auxin-responsive factor AUX/IAA-like protein)
- NPY2 (Phototropic-responsive NPH3 family protein)
- NPY3 (Phototropic-responsive NPH3 family protein)
- NPY4 (Phototropic-responsive NPH3 family protein)
- NPY5 (Phototropic-responsive NPH3 family protein)
- NTMC2T4 (Calcium-dependent lipid-binding (CaLB domain) family protein)
- PHOT1 (phototropin 1)
- PHOT2 (phototropin 2)
- PHYA (phytochrome A)
- PHYB (phytochrome B)
- PHYC (phytochrome C)
- PHYD (phytochrome D)
- PHYE (phytochrome E)
- PID (Protein kinase superfamily protein)
- PIF4 (phytochrome interacting factor 4)
- PIL5 (phytochrome interacting factor 3-like 5)
- PIN1 (Auxin efflux carrier family protein)
- PIN1AT (peptidylprolyl cis/trans isomerase, NIMA-interacting 1)
- PIN4 (Auxin efflux carrier family protein)
- PIN7 (Auxin efflux carrier family protein)
- PIP5K2 (phosphatidylinositol-4-phosphate 5-kinase 2)
- PKS1 (phytochrome kinase substrate 1)
- PKS2 (phytochrome kinase substrate 2)
- PKS4 (phytochrome kinase substrate 4)
- PLA2-BETA (phospholipase A2-beta)
- RAC3 (RAC-like 3)
- RGF4 (root meristem growth factor-like protein)
- RGF6 (root meristem growth factor)
- RGF9 (root meristem growth factor)
- RHA1
- RPT2 (Phototropic-responsive NPH3 family protein)
- SCR (GRAS family transcription factor)
- SGR2 (shoot gravitropism 2 (SGR2))
- SGR4 (Vesicle transport v-SNARE family protein)
- SGR5 (C2H2-like zinc finger protein)
- SGR9 (RING/U-box superfamily protein)
- SHW1 (short hypocotyl in white light1)
- SNX1 (sorting nexin 1)
- SPK1 (guanyl-nucleotide exchange factors;GTPase binding;GTP binding protein)
- TAA1 (uncharacterized protein)
- TAR2 (tryptophan aminotransferase related 2)
- TCH3 (Calcium-binding EF hand family protein)
- TOR (target of rapamycin)
- TSA1
- UNE1 (intracellular protein transporter, putative (DUF641))
- UNE10 (basic helix-loop-helix (bHLH) DNA-binding superfamily protein)
- VAM3 (Syntaxin/t-SNARE family protein)
- VIP1 (VIRE2-interacting protein 1)
- VPS41 (vacuolar protein sorting 41)
- WAVH1 (Zinc finger (C3HC4-type RING finger) family protein)
- WAVH2 (Zinc finger (C3HC4-type RING finger) family protein)
- ZIFL1 (zinc induced facilitator-like 1)
- ZIP4
